RFC3
Homo sapiens, Harmonizome dataset Pathway Commons Protein-Protein Interactions

replication factor C (activator 1) 3, 38kDa. The elongation of primed DNA templates by DNA polymerase delta and DNA polymerase epsilon requires the accessory proteins proliferating cell nuclear antigen (PCNA) and replication factor C (RFC). RFC, also named activator 1, is a protein complex consisting of five distinct subunits of 140, 40, 38, 37, and 36 kDa. This gene encodes the 38 kDa subunit. This subunit is essential for the interaction between the 140 kDa subunit and the core complex that consists of the 36, 37, and 40 kDa subunits. Alternatively spliced transcript variants encoding distinct isoforms have been described. [provided by RefSeq, Jul 2008] (NCBI Entrez Gene Database, 5983)

Link: http://www.ncbi.nlm.nih.gov/gene/5983
Set type: interacting protein
Association: protein-protein associations from low-throughput or high-throughput protein-protein interaction data
Measurement: association by data aggregation

Genes (1428):
HNRNPC TBL1XR1 SYNCRIP HSP90AA1 LIMS1 CPNE3 ARID3B SHOC2 RPL22 SCO2 DMAP1 CYP51A1 ATP2B4 HNRNPF POLR2B NUP133 YY1 NUP107 STIP1 RHBDD2 SNX12 ELAVL1 NCLN DOCK8 DDX1
PRP4K PHB2 ATP6AP2 EIF3H SHROOM3 HSD17B12 ERAL1 CDIPT TTN CTNNA1 SATB1 APTX FTSJ3 MED15 RTCB ZC3H15 CDK12 LARP1 COPB2 PPP6R3 CNBP SPTLC1 ILF2 RPL36A LSM7
RPS4Y1 RBM17 SFI1 IARS1 EXOC3 PARVB PSMD7 STK24 TMED10 NSF SUB1 TRMT112 GTF3C1 SMC2 CHERP PELO TNPO1 IK ANAPC2 DR1 FUS SF3A1 NF1 NSUN5 ORC2
HNRNPD HNRNPCL1 CNOT3 ERCC3 ETFA NFIC TRIP13 NELFB CSTF2 BTAF1 KIFBP RPL6 FOXK2 HASPIN NUP93 PNKP NUP210 NUP153 TRMT1L ASPH MTREX RPL17 DUS3L SUPT16H USO1
ILF3 TUBB RPLP0 RAD9A LRPPRC IPO13 AKAP8L TUBA1A SUN2 CIRBP HNRNPU TOP2A RPS17 CPSF1 HECTD1 EIF3K SSB TRIM21 HAX1 CTSG ROCK2 LARS1 USP7 IPO9 SF3B3
MCM7 ATP5PO TRIM28 KPNA1 POLR1C RALY GPT2 APBB1IP TMPO MYO1A INTS1 KIFC1 RPL3 BSG CCT3 TRUB1 KDM1A CLPTM1 HSPB1 ATP5F1B ACOT8 EHHADH SRP54 MTHFD2 RCOR1
DNAJC13 RAB2A REPIN1 ZC3HC1 TRMT2A EFTUD2 CLP1 SPEN NLRX1 ERH EMG1 GULP1 ARFGEF2 RPL7A SMN2 DPM1 IDH3A CMSS1 CSDE1 GTF2I SUCLA2 ANXA11 PTGES2 PHB1 KMT2D
EPB41L3 SLC39A7 GNB3 ATP5F1A THOC1 GTF2B LIG3 PYCR2 RIOK1 PSMC4 EXOSC2 MLF2 HNRNPA0 PRPF6 YWHAG ZNF326 KIF4A RGPD6 DAZAP1 PMS1 TTI1 PSMB1 UBA5 DHRS7 XRCC1
COPS5 DYNC1LI2 MRPS2 POLRMT STT3B POLR1D FXR1 HNF4A ATP5MF HNRNPA3 ETV6 RPL27A GOLGB1 KPNA2 PGAM5 SLC25A1 SEC61A1 SLC25A11 SERBP1 SLC25A12 FEN1 MDN1 PMS2 RPL26 PSMA4
RPS29 SARS1 MORF4L1 CGGBP1 COPG2 TARS2 OLA1 PRPF8 TMED9 AUP1 NBN MAP2K3 CEPT1 SART1 SF3B2 TBC1D15 RDH13 STAT1 EEF1G PCNA ALKBH2 MYO9B RARS1 RNF2 DDX3X
H2BC13 RPL29 RBM28 CLASP1 KIF11 EIF4B HMGA1 SCRIB UBB RBBP7 WDR5 SMARCA2 RUVBL2 ACSL4 FIP1L1 PES1 ALDH1B1 OXSR1 SSUH2 LZTR1 ARFGAP1 BRD7 SQSTM1 TIMM13 KTI12
MTA2 RPS26 MYC ATP2A2 METTL17 TTK FANCE CAMK2G DCTN2 THRAP3 UBR5 RPL5 DDX5 PTOV1 C1QBP G3BP2 RCN2 IQGAP1 DDX41 U2SURP GLUD1 PSMB3 HUS1 PKP3 HSPA6
NSDHL BUB1 INTS8 MED26 SSRP1 RPS23 IQGAP3 CPSF3 POLR3E FANCG ATAD3B CMAS RPS4Y2 CCAR1 MRPS22 TRRAP MED24 ARHGEF1 CDK3 RPS3 SMARCC2 HNRNPA2B1 SPTLC2 POLDIP3 CDC20
MGME1 XRCC5 RAB5B PEG10 SMARCE1 TIAL1 LAGE3 MSI2 NCAPG SHMT2 PRKDC HNF1A TRMT6 DNAJB12 HADHB PCCB SREK1 DIDO1 TSLIG2 SCCPDH STAT2 RPN2 TUBB4B XRN1 MOGS
ARGLU1 TSLIG3B SHC1 TUFM CANX SMARCB1 ARFIP1 C19orf53 RBMS1 RPS11 PTPN14 ELOC EIF2S2 DDX42 LAS1L SKP1 IRS4 FASN EXOSC10 RPS12 NDUFS2 SUGT1 DHX8 VAC14 PSPC1
PSMD13 RPS16 COPS6 IQGAP2 PURA SNRNP200 EXOSC1 ORC3 LRRC1 TAF1 PSMB4 EXOSC6 DDX39B TPR PARP2 PSME4 MED29 USP24 SCFD1 KANSL1 FUBP1 MAP7 PCCA UBE2T MARS1
HSPH1 SMARCA5 HBS1L PUF60 EIF4A1 RTN4 IPO4 VPS51 NDUFS1 WIZ SLC25A5 NIPSNAP1 HIGD1A DHRS7B POLR3A ENAH GRPEL1 NRG1 CTTN H1-4 AHNAK CCT4 CDC27 PRPF19 RFC1
YWHAQ LONP1 PCNT RPS10 SEPTIN7 VAPB RPS6 IMPDH2 APOBEC3C HDGF AGK GTF3C5 HNRNPL EPRS1 FANCF TFAM SNRPD1 DYNC1LI1 NCAPH HAUS7 TUBB6 BZW2 ALG1 SSBP1 MDM2
CHD3 LSM14A FANCI PPP6C DSCC1 HSPD1 RPL35 GFAP BUB3 SRP72 SEPTIN9 NR2F2 SDF4 NAT10 NELFCD YEATS4 GOLGA2 SCAMP3 TAF5L MNDA XPA SEH1L RPS24 CERS1 TIA1
PNN POLR3F CTNND1 PFKM CDC42EP1 SF3B4 PARP4 SRPRB TAF12 GTF3C3 PPFIA1 TARDBP NUP37 SMARCAL1 PUM2 EIF2S1 MAGED2 ERCC1 MESD CDC16 PCBP2 PFKP DNAJB5 PLOD3 IFIH1
ANAPC1 CDC73 STAB1 MED9 AURKB RBM3 SEC31B MYO1C AIMP1 MAGED1 DNM1L CDKN2AIP MRPS34 FBXW7 IMMT TIMM50 KDELR2 ALYREF DDB1 P4HA2 RBMX SNRNP40 ACTB DEPDC7 BRIX1
GCN1 XPO1 TOX4 AIMP2 ARID1A SFPQ NCOR1 PTBP1 FANCA CALM1 SENP3 SDF2L1 TXN DDOST ABCF3 RBBP4 NSRP1 CKAP5 RPA3 ANAPC7 DYNC1H1 RPS14 LMNA NEURL4 PSMC3
LRRC47 SETX GANAB XPO6 ASS1 SRP68 PSMB6 CCT5 XPO5 SFN WDR18 PAK1 PSMC1 POLG2 CLN6 ARFGEF1 RAD1 INTS13 DDX47 FAAP100 PRPF3 PTBP2 MYO15B HMGB3 DBR1
NOP9 TNFAIP2 CYB5R3 UNC45A MTA3 RPA1 TWF1 ARAP1 SLC16A1 SIN3A TRIM25 CCT2 PPP2R1B TAF15 SEC16A RAB4A CWC15 NDUFS3 LDHA GATAD2B DNAJA1 FBXO6 SNX2 KLHDC2 PSTPIP2
MLH1 HYOU1 DDX39A SNW1 HLA-C GTPBP4 STAT3 DDB2 SLC25A13 UBN1 BANF1 DNAJA2 SMC1A AGPS TUBG1 ARCN1 GEMIN6 ELF2 POLD3 PRKAG1 DNAJB6 STT3A DDX19B RAB1B ATP1A1
NUP155 HTATSF1 PSMD4 MVP RPS6KA4 SNRPD2 LYPLAL1 TUBB3 POLD2 MSH2 BRD2 HSPA4L UBE2Q1 HELLS NPM1 ZNF121 FANCD2 MATR3 RPS7 SLC25A22 SPI1 MARK2 UBC TMEM33 WRNIP1
LDHB RPL23 RIF1 DNAJC9 POGZ RPL12 PIK3R4 NIPBL SYMPK CUL1 MTX1 NEK9 RPS8 EIF3D RPS4X APBA2 HACD3 DDX54 IRAK1 SRRM1 SLC25A19 SLIRP BUD23 LMO7 TLN2
RAB14 NONO EIF3A DTYMK CSTF1 FAN1 TUBA4A CAPZA1 SRP14 DNAJA3 MAZ H1-10 RAB5C ARF4 AP3B1 RBM12 HIRA EIF3B DRG1 LMBR1 YME1L1 TUBGCP3 QARS CCT7 GSDME
HADHA AIFM1 CAPG SUPT5H SPATS2L HSPA5 TRIP12 ACTL6A ZC3HAV1 ERI1 H1-3 SEC24C AFG2B ZC2HC1A HDLBP HNRNPAB BID XPOT RPL37 FAF2 DIAPH3 PGRMC2 API5 TCP1 USP20
PSMD12 TMEM161A EIF3F GTPBP1 USP48 DCTN1 RFC5 CLPX POLDIP2 ELP1 H1-5 FYTTD1 RPL36 PABPC1 RPS19 ZBTB7C EEFSEC MRE11 RPL14 NR2F6 EMD TAOK1 KARS1 DIS3L2 DARS1
MYBBP1A COXFA4 RBM39 HIP1R DOCK1 DDX23 RBBP5 PSMD3 COPG1 PKN2 RPP40 IPO5 POLG MRPS9 RPL10 CCNB1 ERP44 P4HA1 SACM1L UBE2M RPL31 HSPA4 PHGDH ACIN1 SUCLG1
UMPS RBM22 LETM1 SLC25A10 CPSF6 BABAM1 ANXA7 SRSF11 BCL7C SEC13 POLB ACSL3 TOR1AIP1 GEMIN5 RTRAF VPS36 ATAD3A AKAP8 EDC4 NXF1 ALDH3A2 ARL1 CCDC85C CHD8 EXOC7
UBE3C PSMA7 EIF3G RPS3A NUCLEOLIN POLR3C UCHL5 PSMD2 FAF1 POLR3B RPL24 PPP2R1A DDX6 CHD1L TIMMDC1 EPPK1 RNH1 GNPAT KLF16 FANCB ACSL1 ECPAS PSMC6 TSG101 SNRPE
MAD2L1 EIF2D GCDH MAP7D1 MYO9A RAD50 EIF4H EXOC1 TOP1 SSR4 MAP2K7 RPS15A HSPA12A CCT8 ADNP CNOT10 INTS12 MED12 RAVER1 SPTBN1 RNMT SEC23B IDH3G FDFT1 MSH3
SRRT SLC25A4 MLKL POLR3H KPNA4 MTHFD1 MAPKAP1 RPLP1 IPO7 ZNF281 CHEK1 ATF2 GATAD2A ATM SLC2A1 APMAP MACF1 ARID3A COPB1 CAD CHD4 RNF17 BLM SF3A3 DHX9
TMX1 SLC3A2 EIF3E HIC2 RPL38 LENG9 ADRM1 AP1B1 ACLY PSMB5 RFC2 CNOT1 EIF3I BZW1 NDUFA5 EEF1E1 EHD4 ANLN YWHAZ MELK TOMM70 PICALM RPS27 ATP5F1C RAD23B
SRSF6 RPS25 NIPSNAP2 SNRPA KPNB1 TRMT61A ACTR2 CCN1 UBA52 SF3A2 FERMT1 SCYL2 LSM6 YWHAB RPL26L1 CLPB RFX5 ESYT2 PPP2CA H1-2 NUF2 MAT2A PPP2R5E PSMA3 YLPM1
GTF3C4 PRKAR2A HSPBP1 CHTF8 SF3B1 ATP5PB ARHGEF2 HNRNPK ATRX RAB7A TPX2 EHMT1 RPN1 RAF1 N4BP3 CPSF4 SEC22B DPF2 RNF130 KIF27 BCR DOCK2 MTA1 PSMA1 UBE2N
SPAG5 MYO5C MTHFD1L LSM14B LRWD1 PSMC2 VDAC1 AP1G1 LRRC59 PDCD6IP TLN1 FANCL HNRNPM CHTF18 HSP90AB1 TOMM22 LIN28B U2AF1 RECQL KCNAB2 DNAJA4 DDX55 TUBGCP4 MBD3 SCAF8
RPP30 MEPCE MED13 MAD1L1 FHOD1 POLR2H HEATR1 PPM1D POLR2A MAP1S RPL7 YWHAE MED12L RASAL3 CAMSAP3 MAGEE2 PSMA2 NR2C2 SEC23A CLCC1 PRRC2A HMGB1 ZNF638 DIAPH1 SND1
ZNF787 U2AF2 GPAT4 OSGEP RPL18 RBM7 UPF2 RPL4 ATP1B3 ATXN10 CDC23 XRN2 EIF5B CCDC59 THAP11 PUM1 PSMA5 CFAP410 PLEKHA7 EPHX1 PURB PLRG1 MORF4L2 TFPI TP53
FKBP8 RPL19 SYNE1 THAP1 HMGB2 POLR2E TANC2 SPTAN1 BAZ1A GDPD1 INTS6 RSL1D1 MED27 GNA14 CENPV CFL1 HES1 SRSF2 XRCC6 TUBB4A WDR6 POLR3D CDK19 CIP2A MPO
DDX19A SLIT2 EP400 CSTF3 BCAP31 PSMD1 SRSF5 AFG3L2 DHX15 MPP2 MED13L PARP1 ARL8B DDX46 PAXIP1 TUBGCP2 LDLRAP1 DNAJB1 DHCR7 AQR PI4KA CPSF2 RPS28 RPS2 IDH3B
CCNT1 UBE2S INTS3 MAP2K2 TUBB2B RPL23A HM13 STAG1 VPS33A RNF32-DT NDUFA8 EWSR1 HNRNPR SUMO1 TUBA1B IGF2BP3 SSR3 PTBP3 SUPV3L1 YTHDF3 UCHL3 RAB11A RNASE3 PSIP1 UPF1
MED8 HLTF SLC1A5 SRSF3 FBL SRSF1 EXOC4 KHDRBS1 OSBPL8 EPS8L2 WDR77 CAPRIN1 MED25 H2BC1 ZNF770 DOCK5 RDH11 SNRPD3 HERC2 TFRC RAD18 CLINT1 RAD21 VCP RAI14
KIF21A IGF2BP2 GAPDH CELF2 MED16 USP10 SNRPA1 PDLIM7 H2BC7 FSCN1 TUBB1 DIS3 EIF3M UHRF1 CDK9 HNRNPLL MED23 EXOC5 RPL21 TUBA1C RANGAP1 TUBA3E PARVA NOMO1 CLPP
YTHDC2 FN1 EIF4G2 EIF3L S100A11 EIF4ENIF1 LYZ GNAS MAP2K4 COPA SLC7A5 COMT SSR1 SOX9 CARD10 NOP58 HSPA8 LUC7L2 ILK TBCD DDX17 POU2F1 TM9SF4 IGF2BP1 ECI2
STUB1 MED17 MED4 RBM26 TRAP1 MAIP1 VIM ECT2 BCLAF1 HACL2 PRCC HNRNPDL MED20 VAPA GPS2 LSM2 BUD31 EXOSC5 NFAT5 RAB6A RBM15 RING1 RFX1 EEF1A1 FECH
SRRM2 ERCC6L AARD SLC25A3 UBR2 NUP205 MSH6 AZU1 RBM45 CAND1 PUS7L NAA38 VASP KIF2C PSMC5 HSPA9 SMC3 RCN1 RAE1 PCBP1 EIF2B4 MCM3 SMCHD1 PWP1 COPS3
SET G3BP1 CDK1 PLEC HSP90B1 RBM4 PNO1 GTF3C2 KHSRP SMC4 MICOS13 LMAN2 EIF4A3 SRP19 ABCB7 EIF4A2 THOC2 NUDC HSD17B4 PLK1 CNOT12 DIMT1 AASS SRP9 SNRPB2
HMGA2 PPP1CA BRD8 ACTR1A DDX21 WDR33 IPO8 SRSF4 SEC61B SMARCD1 ABCF1 PSMD6 PCF11 STAG2 H4C6 PSMD11 H1-0 CTCF RAB8A GMPS BRD4 YBX1 EIF3C SRSF7 HUWE1
PTPN1 DDX52 SLC25A33 RPL8 CCT6A E2F1 PGRMC1 SNRPF RPS9 UBL4A YTHDF2 EXOSC9 HDAC1 RAD17 AURKA DSP EHD1 MRPS23 TECR AFG2A RUVBL1 RFC4 NDC80 OAT FANCC
USP39 YWHAH RANBP2 RBM14 RPA2 SLC25A6 CHD7 HNRNPH1 RPL13 PIKFYVE THYN1 ELF1 NCAPD2 PRPF40A MYH9 STRAP TMEM214 ASF1A SNUPN NIBAN2 EXOSC4 PHLDA3 ARF5 FOXK1 RPS6KB2
HP1BP3 POLD1 CSE1L TAF9 RNASEH1 YBX3 KNL1 SNRNP70 NOP56 CPSF7 MMS19 GSPT1 MON2 DNM2 PABPN1 PABPC4 MARCKS TMOD3 SUPT4H1 EBNA1BP2 TSLIG3A MGMT CDC5L ESYT1 ETF1
GTF3C6 FBXW8 MTDH SNAPC4 FAR1 CSK BUB1B EXOSC8 TRAFD1 NOLC1 CRCP SLC25A21 MPG SMARCC1 HNRNPA1 VPS33B ALDH18A1 PBRM1 DDX18 EIF4G1 GEMIN4 LPCAT1 SMARCAD1 METTL13 CLTC
SYTL4 SDHA FLNC DDX20 LSM3 DYNC1I2 PAK4 TCEANC2 RACGAP1 NUDT21 DRAP1 CCNC PUS7 RPUSD3 B3GNT1 LRRC40 HSPA1B MAP4 PPT1 PELP1 RBM27 BAG2 NCOR2 MED14 POLE
ACADM RPS13 NFKB2 EXOC2 SQOR MCM2 ATR BCAS2 TTC27 TIMM23 VAT1 NOB1 ITPK1 RBM10 PPP2R5C GPATCH4 HDAC2 RXRB DECR2 ATP5MK RPS18 NACC1 EIF2S3 WAPL DNAJB11
RNGTT VRK1 MAX
